# Imaizumi Kuroki syndrome

Organism: Homo sapiens
Source: Enrichr library Rare Diseases AutoRIF Gene Lists
Set type: genes associated with a disease
Resource: https://amp.pharm.mssm.edu/geneshot/

Genes (11):
- MBP (myelin basic protein)
- KCNAB2 (potassium voltage-gated channel subfamily A regulatory beta subunit 2)
- HP (haptoglobin)
- RHO (rhodopsin)
- ATR (ATR checkpoint kinase)
- PEX2 (peroxisomal biogenesis factor 2)
- SMS (spermine synthase)
- GABRB3 (gamma-aminobutyric acid type A receptor subunit beta3)
- PEX6 (peroxisomal biogenesis factor 6)
- DLK1 (delta like non-canonical Notch ligand 1)
- AIDA (axin interactor, dorsalization associated)
